Phenotype: normal cell morphology during recovery from stationary phase
Species: Schizosaccharomyces pombe
Database: PomBase single-locus phenotype annotations
Description: A cell phenotype characterized by normal cell morphology (i.e. size, shape, and structure) when the cell population has been in stationary phase and is then placed in conditions that allow recovery.
Identifier: FYPO:0002850
Parent terms: is a normal vegetative cell morphology

Genes whose perturbation gives this phenotype (2):
- mod5 (Tea1-anchoring protein Mod5): mod5delta (deletion, microscopy) PMID:12789340
- mug33 (protein mug33): mug33delta (deletion, microscopy) PMID:21652630
